Organism: Homo sapiens
Source: Harmonizome dataset Pathway Commons Protein-Protein Interactions
Set type: interacting protein
Association: protein-protein associations from low-throughput or high-throughput protein-protein interaction data
Measurement: association by data aggregation

Genes (28):
- ITGAM (integrin subunit alpha M)
- SERPINC1 (serpin family C member 1)
- TPST1 (tyrosylprotein sulfotransferase 1)
- GP1BB (glycoprotein Ib platelet subunit beta)
- YWHAG (tyrosine 3-monooxygenase/tryptophan 5-monooxygenase activation protein gamma)
- VWF (von Willebrand factor)
- OSGEP (O-sialoglycoprotein endopeptidase)
- F9 (coagulation factor IX)
- PROC (protein C, inactivator of coagulation factors Va and VIIIa)
- YWHAH (tyrosine 3-monooxygenase/tryptophan 5-monooxygenase activation protein eta)
- YWHAQ (tyrosine 3-monooxygenase/tryptophan 5-monooxygenase activation protein theta)
- CTSG (cathepsin G)
- DDIT3 (DNA damage inducible transcript 3)
- SERPIND1 (serpin family D member 1)
- SERPINE2 (serpin family E member 2)
- YWHAE (tyrosine 3-monooxygenase/tryptophan 5-monooxygenase activation protein epsilon)
- YWHAB (tyrosine 3-monooxygenase/tryptophan 5-monooxygenase activation protein beta)
- GP9 (glycoprotein IX platelet)
- GP5 (glycoprotein V platelet)
- SELP (selectin P)
- F2 (coagulation factor II, thrombin)
- F11 (coagulation factor XI)
- F12 (coagulation factor XII)
- YWHAZ (tyrosine 3-monooxygenase/tryptophan 5-monooxygenase activation protein zeta)
- FLNA (filamin A)
- FLNB (filamin B)
- SERPINA5 (serpin family A member 5)
- KNG1 (kininogen 1)

Gene list: GP1BA
glycoprotein Ib (platelet), alpha polypeptide. Glycoprotein Ib (GP Ib) is a platelet surface membrane glycoprotein composed of a heterodimer, an alpha chain and a beta chain, that is linked by disulfide bonds. The Gp Ib functions as a receptor for von Willebrand factor (VWF). The complete receptor complex includes noncovalent association of the alpha and beta subunits with platelet glycoprotein IX and platelet glycoprotein V. The binding of the GP Ib-IX-V complex to VWF facilitates initial platelet adhesion to vascular subendothelium after vascular injury, and also initiates signaling events within the platelet that lead to enhanced platelet activation, thrombosis, and hemostasis. This gene encodes the alpha subunit. Mutations in this gene result in Bernard-Soulier syndromes and platelet-type von Willebrand disease. The coding region of this gene is known to contain a polymophic variable number tandem repeat (VNTR) domain that is associated with susceptibility to nonarteritic anterior ischemic optic neuropathy. [provided by RefSeq, Oct 2013] (NCBI Entrez Gene Database, 2811)
Link: http://www.ncbi.nlm.nih.gov/gene/2811
